cellular response to UV
Saccharomyces cerevisiae S288C, Gene Ontology annotations

Any process that results in a change in state or activity of a cell (in terms of movement, secretion, enzyme production, gene expression, etc.) as a result of an ultraviolet radiation (UV light) stimulus. Ultraviolet radiation is electromagnetic radiation with a wavelength in the range of 10 to 380 nanometers.

Identifier: GO:0034644
Synonyms: cellular response to ultraviolet light stimulus; cellular response to ultraviolet radiation stimulus; cellular response to UV light stimulus; cellular response to UV radiation stimulus
Parent terms: is a response to UV; is a cellular response to light stimulus
Child terms with annotated genes: UV-damage excision repair (2)
Aspect: biological process
Evidence codes: IDA direct assay; IGI genetic interaction

Genes annotated directly (5):
- CUL3 (cullin CUL3): involved in, IDA PMID:16675952
- ELC1 (elongin C): involved in, IDA PMID:16675952
- MIG3 (Mig3p): involved in, IGI with RAD23 PMID:19680226; IGI with SNF1 PMID:19680226
- RAD16 (DNA repair protein RAD16): involved in, IDA PMID:16675952
- RAD7 (UV-damaged DNA-binding protein RAD7): involved in, IDA PMID:16675952

Further genes annotated to more specific terms (2):
RAD14, RSC2
